Set: Tula virus RNA polymerase (L protein)
Species: Homo sapiens
Database: Enrichr library Virus-Host PPI P-HIPSTer 2020
Set type: human proteins that interact, or are predicted to interact, with a virus or viral protein
Resource: http://phipster.org/

Genes (34):
- APP (amyloid beta precursor protein)
- ATM (ATM serine/threonine kinase)
- BAG3 (BAG cochaperone 3)
- BRCA1 (BRCA1 DNA repair associated)
- ELAVL1 (ELAV like RNA binding protein 1)
- EP300 (EP300 lysine acetyltransferase)
- ESR1 (estrogen receptor 1)
- EZR (ezrin)
- FN1 (fibronectin 1)
- GRB2 (growth factor receptor bound protein 2)
- HSPA5 (heat shock protein family A (Hsp70) member 5)
- HSPA8 (heat shock protein family A (Hsp70) member 8)
- MDM2 (MDM2 proto-oncogene)
- MSN (moesin)
- NEDD8 (NEDD8 ubiquitin like modifier)
- PFAS (phosphoribosylformylglycinamidine synthase)
- RAD23B (RAD23 nucleotide excision repair protein B)
- RB1 (RB transcriptional corepressor 1)
- RBL2 (RB transcriptional corepressor like 2)
- SFN (stratifin)
- SRC (SRC proto-oncogene, non-receptor tyrosine kinase)
- STAT1 (signal transducer and activator of transcription 1)
- STAT3 (signal transducer and activator of transcription 3)
- SUMO2 (small ubiquitin like modifier 2)
- UBC (ubiquitin C)
- UBD (ubiquitin like modifier D)
- VARS1 (valyl-tRNA synthetase 1)
- XPO1 (exportin 1)
- YWHAB (tyrosine 3-monooxygenase/tryptophan 5-monooxygenase activation protein beta)
- YWHAE (tyrosine 3-monooxygenase/tryptophan 5-monooxygenase activation protein epsilon)
- YWHAG (tyrosine 3-monooxygenase/tryptophan 5-monooxygenase activation protein gamma)
- YWHAH (tyrosine 3-monooxygenase/tryptophan 5-monooxygenase activation protein eta)
- YWHAQ (tyrosine 3-monooxygenase/tryptophan 5-monooxygenase activation protein theta)
- YWHAZ (tyrosine 3-monooxygenase/tryptophan 5-monooxygenase activation protein zeta)
